microRNA set: positive regulation of protein K48-linked ubiquitination (GO:1902524)
Species: Homo sapiens
Database: miEAA, GO Annotations indirect mature

microRNAs (42):
hsa-miR-124-3p hsa-miR-27b-5p hsa-miR-4475 hsa-miR-761 hsa-miR-3120-3p hsa-miR-6134 hsa-miR-3689d hsa-miR-3618 hsa-miR-4484 hsa-miR-4494 hsa-miR-371a-3p hsa-miR-6799-5p hsa-miR-4739 hsa-miR-204-5p hsa-miR-3153 hsa-miR-4668-5p hsa-miR-4513 hsa-miR-15a-5p hsa-miR-195-5p hsa-miR-214-3p hsa-miR-139-5p hsa-miR-3140-5p hsa-miR-4294 hsa-miR-34a-5p hsa-miR-8055
hsa-miR-4427 hsa-miR-6851-5p hsa-miR-4694-5p hsa-miR-6733-5p hsa-miR-888-3p hsa-miR-4499 hsa-miR-1321 hsa-miR-26b-5p hsa-miR-6165 hsa-miR-3619-5p hsa-miR-6739-5p hsa-miR-6855-3p hsa-miR-4756-5p hsa-miR-6892-5p hsa-miR-15b-5p hsa-miR-16-5p hsa-miR-2392
